# P-type potassium transmembrane transporter activity

Organism: Gallus gallus
Source: Gene Ontology annotations
Aspect: molecular function
Evidence codes: IEA electronic annotation

Enables the transfer of a solute or solutes from one side of a membrane to the other according to the reaction: ATP + H2O + K+(out) = ADP + phosphate + K+(in).

Genes annotated directly: enables, IEA (4):
- ATP1A2 (ATPase Na+/K+ transporting subunit alpha 2)
- ATP1A1 (ATPase Na+/K+ transporting subunit alpha 1)
- ATP12A (ATPase H+/K+ transporting non-gastric alpha2 subunit)
- ATP1A3 (ATPase Na+/K+ transporting subunit alpha 3)

Further genes annotated to more specific terms (1):
ATP1B1

Identifier: GO:0008556
Synonyms: ATP-dependent potassium transmembrane transporter activity; K+-transporting ATPase activity; potassium transmembrane transporter activity, phosphorylative mechanism; potassium transporting ATPase activity; potassium-transporting ATPase activity; potassium-uptake-ATPase activity
Parent terms: is a potassium ion transmembrane transporter activity; is a P-type ion transporter activity; is a ATPase-coupled monoatomic cation transmembrane transporter activity
Child terms with annotated genes: P-type sodium:potassium-exchanging transporter activity (5); P-type potassium:proton transporter activity (1)
